Organism: Homo sapiens
Source: DisGeNET, all sources
Class: Finding

Score 0.1 to 0.3 (105):
ADSL ATP6V1A ATP6V1E1 BCR CDC42 CLIC2 COL3A1 CRKL CTNNB1 DYRK1A FBN1 FOXG1 FLI1 FLNA MTOR HNRNPU IGF1R MAB21L1 MAF MEIS2 MID1 NOTCH3 ORC4 PRDX1 PAX3
PIK3CA MAPK1 PTPN11 PTPRF RAD21 RPL10 SMARCA2 SMS SON SYT1 TBX1 TRPS1 ZNF148 USP9X KDM5C SMC1A TRRAP AP3B1 DPM1 AP3D1 SMC3 PLAA COG1 ADAMTSL2 TMEM94
MED12 GNE CERT1 CD96 IRX5 ZBTB18 SEC23A STAG2 SRCAP MAN1B1 PUF60 RHOBTB2 SATB2 SPECC1L ADNP ATP6V0A2 PIGN RTTN SIN3A MMACHC ANKRD11 PYCR2 SLC25A24 SLC45A1 KCNK4
PUS7 QRICH1 NSUN2 PPP2R3C SETD5 ACER3 PACS1 ZC4H2 KIF15 NUP107 GATAD2B WDR35 STEEP1 IFIH1 TBL1XR1 ALG9 EHMT1 ASXL3 TRIM8 TRAPPC9 UBE3B COG7 ANTXR2 DIS3L2 CCBE1
ASXL1 FLCN NALCN UNC80 SUMF1

Disease: Smooth philtrum
UMLS: C1142533
